Organism: Homo sapiens
Source: Harmonizome dataset NURSA Protein Complexes
Set type: protein complex
Association: protein-protein complex associations by identification of protein in complex recovered using IP-MS
Measurement: protein complex by immuno-precipitation followed by mass spectrometry

Genes (355):
GTF2IRD1, CLASP2, MAD1L1, YWHAZ, DDX3Y, RPLP0, PRKDC, POLDIP3, KIF23, H1-3, CCAR2, CCAR1, SCRIB, H1-1, MTCL1, SRP68, ALDOA, C4A, DIAPH3, NOLC1, SMARCA1, MTREX, MTHFS, TUBA1C, EIF3CL,
HSPB1, NFYA, HSP90B1, PML, TUBB2A, PLIN3, HDLBP, CAPG, PLOD1, TKT, B4GALT5, MBD3, CDK9, DDX39A, DOP1B, ZNF638, FKBP4, NONO, FHL2, DCD, NOP58, HILPDA, SYNE2, CNOT11, FUBP3,
RBBP4, CBFA2T3, GAPDH, FLYWCH2, RUVBL2, DDX46, CCT3, PRDX1, RPRD2, KIF2A, CKAP5, HSP90AA1, KPNA2, TRIP13, RPL19, CNOT1, YWHAG, TUBA1B, RPL13, EIF4A2, FIGNL1, RBM39, RBMXL1, KANK1, POP1,
TUBB4B, KIF11, GTF3C5, RPS6, H1-10, CLASP1, GPI, LMNA, SYMPK, PGK1, NPM1, KIFC1, KNSTRN, ZC3H14, TRIM33, RPL3, VIM, TRIM21, RAVER1, ZNF148, TUBB3, PPP1R10, XRCC6, HNRNPAB, MDC1,
SET, HSPA1B, SEPTIN10, TAF6, PKP3, VCL, CYP2W1, SPAG5, KIF2C, RPL6, TFPT, RIN1, DDIT4, ACTB, PUM1, FEN1, NUDC, SEC16A, TLN1, ENO1, PTBP1, CDKN2AIP, SMC3, API5, IQGAP1,
DSP, SRP54, HSPA1L, ANXA2, ANLN, ZC3H11A, PUF60, EIF4A1, TCF12, GATAD2A, CLCF1, CLIC1, C19orf47, GTF3C3, HCFC1, PDXDC1, HDAC1, CRBN, LDHA, CCT6A, HNRNPK, PRPF40A, DNM2, NOP56, EEF1D,
TPR, RPL7, HNRNPD, HECTD4, IRF2BP2, AHNAK, KPNB1, GCN1, NUP153, SCAF8, ARCN1, NAT10, HSPA5, PATL1, PRPF31, TOP2A, DDX17, RPL11, EIF2AK2, PBRM1, CLTC, RACGAP1, UBTF, ILF3, WDR5,
MYCBP2, POGLUT1, TMPO, PRPF6, DDX5, KIF22, CCT2, HSPD1, FLNA, HNRNPF, RRM2, RANBP2, FIP1L1, HNRNPA2B1, RFC3, PDS5A, AHCY, BUB3, NSUN2, SMC1A, CCT5, NAB2, SEPTIN11, WNK1, U2SURP,
TPI1, PRPF19, CEP170, ACTC1, TUBA4A, JUP, NUMA1, RBM10, EIF4A3, DDX52, FNBP4, CTTN, NACA, TCF25, SEPTIN9, TUBA3E, RPL7A, UBA1, SEPTIN7, EIF2B4, RAN, MYO18B, RBM14, FASN, TAF4,
EIF4G1, INO80, ELAVL1, ARFGAP2, PCBP2, TFAP2A, NCOR1, DIAPH1, SFPQ, MTA2, DHX9, ARHGEF2, KHDRBS1, STIP1, KDM1A, ANXA1, TAF10, RBM25, GTF2I, SF3B3, DDX3X, CBR1, SRRM2, WDR82, PAXBP1,
TOP2B, HRNR, DSG1, PHGDH, HSPA6, HLTF, MAP2K2, SFMBT2, RFC2, KMT2A, MKI67, WTAP, SF3B1, SEPTIN1, TTK, RPS4X, C1orf226, DDB1, SNRNP200, FLG2, TOP1, ZC3HAV1, MSH6, DIDO1, GATAD2B,
TCOF1, PNO1, FLNB, HNRNPU, GTF3C1, RFC5, HSP90AB1, PCBP1, NOS1AP, TUBB, PKM, PGAP1, RPL8, MAP2K1, DNAJC13, PSME3, HNRNPA1, HNRNPR, DNAJA1, RUVBL1, PRDX6, UBAP2L, RAD51AP1, NIBAN2, TAGLN3,
EFTUD2, RAB37, RIF1, MATR3, QKI, MAGED2, PRMT3, NUCLEOLIN, SEPTIN2, CTNND1, TAF9, HNRNPH2, RPS8, TALDO1, CHD8, EEF1A2, LAS1L, TARDBP, GTF3C4, RFC4, EIF2S1, RFX5, POLR1C, ILF2, GTF3C2,
CNOT12, TRIM28, NOP9, EHBP1L1, RPL18, PARD3, RFC1, HSPA8, SNRPB, SMARCC2, TRAFD1, YWHAE, RBM26, HNRNPM, ANKAR, RANGAP1, HSPA1A, RAD50, EXOSC6, PARP1, NELFB, UBB, EEF1A1, PSMA6, ZMYND8,
TUBB6, NDRG1, USP39, GNAT3, RBM15

Set: BL2272 (TCF12)
